Organism: Homo sapiens
Source: Rat Genome Database disease ontology annotations
Evidence codes: IAGP association of genotype and phenotype

Genes annotated directly (1):
- RARG (retinoic acid receptor gamma): IAGP from ClinVar

Disease: Epithelial Squamous Dysplasia, Keratinizing Desquamative, of Urinary Tract
Identifier: DOID:9001138
Parent terms: is a Skin Abnormalities; is a Growth Disorders; is a Multiple Abnormalities
